microRNA set: Chromosome 1
Species: Sus scrofa
Database: miEAA, miRBase Chromosomes precursor

microRNAs (34):
ssc-mir-122, ssc-mir-9857, ssc-mir-455, ssc-mir-2366-1, ssc-mir-190a, ssc-mir-199b, ssc-mir-219b, ssc-mir-30a, ssc-mir-9787, ssc-mir-9821, ssc-mir-32, ssc-mir-31, ssc-mir-9793, ssc-mir-7-1, ssc-mir-628, ssc-mir-181b-2, ssc-mir-9838, ssc-mir-339-2, ssc-mir-9815, ssc-mir-1285, ssc-mir-2366-2, ssc-mir-101-1, ssc-mir-30c-2, ssc-mir-491, ssc-mir-9832,
ssc-mir-181a-2, ssc-mir-9831, ssc-mir-378b, ssc-mir-204, ssc-mir-9812, ssc-mir-126, ssc-mir-9824, ssc-mir-9822, ssc-mir-9823
